# cardiac muscle cell apoptotic process

Organism: Canis lupus familiaris
Source: Gene Ontology annotations
Aspect: biological process
Evidence codes: IEA electronic annotation

A form of programmed cell death induced by external or internal signals that trigger the activity of proteolytic caspases, whose actions dismantle a cardiac muscle cell and result in its death. Cardiac muscle cells are striated muscle cells that are responsible for heart contraction.

Genes annotated directly (2):
- CTF1 (cardiotrophin 1): involved in, IEA
- HSF4 (heat shock transcription factor 4): involved in, IEA

Identifier: GO:0010659
Parent terms: is a striated muscle cell apoptotic process
